Organism: Homo sapiens
Source: Harmonizome dataset COSMIC Cell Line Gene Mutation Profiles
Set type: cell line
Association: gene-cell line associations by mutation of gene in cell line
Measurement: gene mutation by data aggregation

Genes (512):
A1CF, AADACL4, ABCA13, ABCA7, ABCA9, ABCC10, ABL1, ABT1, ACOT11, ACSM1, ADAMTSL2, ADCYAP1, ADGRD2, ADGRG4, ADGRV1, ADH5, ADIPOQ, AFAP1L1, AGAP6, AHNAK2, AKNA, AKR7A3, ALMS1, ALX1, ANK1,
ANKRD30BL, ANO2, ANP32CP, APOA4, AR, ARAP1, ARHGAP21, ARHGEF5, ARID1A, ARSH, ASAH2, ASXL1, ATRN, ATXN3, AUTS2, AXL, BBS1, BCL7B, BCL9, BCLAF1, BEAN1, BICD1, BMP3, BMS1, BRD7,
BRF1, BRPF3, BUD31, C7, CACNA1D, CACNA1H, CALN1, CAPN2, CARD11, CARMIL3, CASP8, CAVIN1, CBFA2T3, CCDC124, CCDC150, CCDC88A, CD28, CDC42EP2, CDC42EP4, CDH4, CDHR5, CDK13, CDKN1B, CEMIP, CENPC,
CENPE, CEP170B, CEP78, CGAS, CGB1, CHD4, CHI3L1, CHRNA1, CHST6, CHSY1, CHTF18, CIB4, CILP, CLASRP, CLEC12B, CLN3, CNTNAP2, CNTNAP4, CNTROB, COG3, COL18A1, COL27A1, COPZ2, CORO2A, CPS1,
CR1L, CRAMP1, CREB5, CSMD1, CSMD3, CTAGE1, CTNNA2, CTRC, CTU2, CUX2, CUZD1, CWC22, CYP2A13, CYP3A5, CYSLTR1, DBX1, DCLK3, DCPS, DDI1, DDX12P, DENND2A, DIO3, DIS3L, DMBT1, DMRTA1,
DNAH10, DNAJB8, DNAJB9, DNAJC13, DOCK8, DRD4, DTNBP1, DUOX1, DUSP16, DYNC1H1, DYTN, EDNRB, EIF2S2, ELAVL4, ELMOD1, ELN, ELOA2, ELOVL2, EME1, ENAM, ENTREP2, EPG5, EPS8, ERN1, ESRP1,
EVI2A, EYS, FAAH2, FADS2, FAM47A, FAM89A, FAT3, FBLN5, FBXO11, FBXO25, FCAR, FGFR2, FHOD3, FKBP1C, FLG, FLYWCH1, FOSL1, FOXL1, FPGT, FREM3, FRG2, FRK, FRYL, FTMT, GABBR1,
GABRA5, GABRR3, GDNF, GET4, GFRAL, GGT1, GIT2, GOLGA3, GPAM, GPR155, GRHL1, GRM1, H2BC7, HCAR1, HCFC1, HELZ2, HEPHL1, HERC6, HGSNAT, HLA-B, HLA-DQB1, HORMAD1, HPR, HPS5, HSF1,
HSPA9, HTR3D, HYDIN, IGF2R, IGSF3, INO80D, INPP1, INSC, IPCEF1, IPO4, IQCN, IRS1, ITGA1, ITPR1, ITPR2, JAG2, KCNJ11, KCNS3, KDM2A, KDM3B, KIAA0319, KIAA1671, KIAA1958, KIF22, KIRREL1,
KLC2, KLF10, KRT25, KRT74, KRT84, LDB1, LEMD1, LEPR, LHX5, LLGL2, LMO7, LOX, LOXL3, LRCH2, LRRC37A3, LTBP2, MANBA, MARF1, MARVELD2, MAST1, MC4R, MDGA2, MMP25, MMRN1, MOGS,
MPZL3, MRO, MROH2A, MST1R, MTHFD1L, MTMR11, MUC12, MUC16, MUC4, MUC6, MYBBP1A, MYEF2, MYH15, MYH4, MYO5B, MYO6, MYRIP, NADSYN1, NCKAP5, NCKAP5L, NDUFS1, NEB, NEMP1, NEURL4, NEUROD2,
NFKB1, NFRKB, NGDN, NIPAL3, NIPBL, NKX2-2, NLRP4, NLRP9, NOD2, NOTCH2, NOX5, NPHS2, NRAP, NUTM2G, NXPE1, NXPE2, OBSCN, OCM2, ODAM, OR10G9, OR13C9, OR1L8, OR2AG2, OR52N4, OR56A1,
OR56A4, OR5K4, OTOG, P4HA3, PADI3, PALLD, PANX3, PAOX, PAPPA2, PARP14, PARP15, PARP8, PASK, PATZ1, PAX2, PCDH15, PCDH18, PCDH7, PCMT1, PCSK5, PDE4D, PDE8A, PDIA2, PDS5B, PDZD2,
PEX26, PHF20L1, PHKB, PHRF1, PIK3C2G, PIM1, PKD2L1, PKNOX1, PLCB1, PLG, PMPCA, PNKD, PNLIPRP3, POGZ, POU5F1B, PPFIA2, PPFIBP2, PPL, PPP1R13L, PPP1R15B, PPP1R18, PRAMEF11, PRB2, PRDM9, PRG4,
PRKAR2A, PRKCA, PSG6, PTCD2, PTER, PTPRZ1, PZP, RAB2A, RAB3GAP2, RAB6C, RABL2B, RAD51AP2, RAI1, RALGAPA1, RALGAPB, RASGRF1, RASGRP1, RB1, RBM43, RBP3, REM1, RGL3, RGR, RGS13, RIN2,
RIPOR2, RNF6, RNGTT, ROBO2, RP1L1, RPAP2, RPGRIP1, RPL29, RPL5, RPRD1A, RPS6KB2, RYR3, SALL1, SALL2, SANBR, SCEL, SCN1A, SDK1, SEC24D, SEC31B, SELENBP1, SERPINA2, SERPINA5, SERPINB10, SGPL1,
SH3RF2, SHANK1, SHKBP1, SIDT2, SIK3, SLC17A3, SLC17A5, SLC18A1, SLC35F3, SLC4A7, SLC5A11, SLC5A6, SLC5A7, SLC6A9, SLITRK5, SLTM, SMARCD3, SMG8, SNX8, SOHLH2, SP140L, SPAM1, SPARC, SPHKAP, SPRR3,
SPTBN5, STAB2, STAMBP, STAMBPL1, SUFU, SUPT5H, SYNE2, SYNJ2, SYNM, SYT4, SYTL2, TACR3, TAF4, TAP1, TAS1R1, TBC1D10B, TBC1D15, TBX4, TCAP, TCHH, TECPR1, TECPR2, TF, TFAP2D, TGFBI,
THADA, THEMIS, TICAM1, TLCD5, TLR3, TM9SF4, TMPRSS11A, TNIP3, TP53, TPR, TRAPPC8, TRIM4, TRIM66, TRPC3, TRPM3, TTC14, TTC29, TTC7A, TTN, TUBGCP5, TUBGCP6, TXNDC5, TYR, UCK2, UGT2B4,
UGT2B7, ULK4, USP42, USP6NL, UTRN, VPS8, VSTM5, VWA3B, VWF, WASHC2C, WBP1, WDR27, WNK4, XRN2, YAP1, YIPF6, ZBTB44, ZDHHC11B, ZFP64, ZFP82, ZNF175, ZNF224, ZNF236, ZNF311, ZNF345,
ZNF410, ZNF521, ZNF536, ZNF583, ZNF592, ZNF618, ZNF619, ZNF677, ZNF716, ZNF77, ZSCAN1, ZWILCH

Gene list: SK-GT-2
cell line derived from -666 (Catalogue of Somatic Mutations In Cancer)
